Organism: Homo sapiens
Source: miEAA, miRPathDB GO Molecular function mature

microRNAs (2):
- hsa-miR-100-5p
- hsa-miR-3171

microRNA set: ATPase activity coupled to transmembrane movement of ions phosphorylative mechanism
